microRNA set: GO0007631 feeding behavior
Species: Rattus norvegicus
Database: miEAA, miRWalk GO mature

microRNAs (4):
rno-let-7d-5p, rno-miR-124-3p, rno-miR-134-5p, rno-miR-376b-5p
